# BAP1 (BRCA1 associated deubiquitinase 1) (part 1 of 2)

Organism: Homo sapiens
Source: TFLink, small- and large-scale evidence

Targets (3832):
BCL2L1, POR, DNM1L, POLK, SLC39A3, DNAH11, DCPH1, NEDD8-MDP1, AMER1, H2BC26, PTCD2, ELOC, FOXA1, LTN1, SNRPC, WDR87, TUBGCP6, CCZ1B, TAB3, NLRX1, TESMIN, HSD11B1L, SPTY2D1, PRPF38A, MRPL45,
IFRD1, PELP1, UBL5, RHOF, KPNA1, LUC7L, ZNF500, ARPC4-TTLL3, PHKB, COASY, NFKBIL1, NOL6, BHLHE40, HBP1, ZBTB5, APOL2, LAMP1, CCAR1, TOM1L2, COPS7A, ARL6, STK35, COX7A2L, MTERF1, WDR45B,
EXOSC3, BBS10, PPP1R12C, LRIG3, MAU2, NDUFA2, CCT8, H4C1, LYSET, HNRNPH3, NR2F2, ZC3H13, PKP4, RNF121, TMPO, GCFC2, SLC16A5, RPS28, AGRN, THAP1, NICN1, NKAP, CHID1, MRPS35, SLBP,
QTRT2, ZNF354B, TBC1D13, PUF60, LTBP2, RXYLT1, NOCT, PRPF18, CDKN2C, RPRD1B, FCF1, PDE6D, TEX19, PGBD2, SLC25A5, ISG20L2, ALDH1A2, PIBF1, SYT3, ZNF160, ABCC3, LTBR, ATP9B, TCF19, AZI2,
PRSS23, PCBP1, TRMT10A, OST4, SMG5, C11orf68, GAK, ZNF775, MAPKAPK5, TMEM33, DPY19L4, RBBP4, KBTBD4, NDUFC2, DIDO1, TUBB, NCOA5, VPS37B, FAF1, HSPD1, TNPO2, PGAM1, HERPUD2, DENR, ZRANB2,
TMEM147, MCEE, SART1, LIN37, BANF1, ARF4, CCDC146, LAMC1, MNAT1, STXBP4, EVA1B, TSEN34, PRCP, NPRL2, PET100, PIGP, RFK, NIPA2, CFAP144, ATP6V1G2, INPPL1, AFMID, ZNF212, MIEF1, SLC35E2B,
AMD1, MTF2, CCDC124, UBE3B, CCNT1, TLN1, TOMM20L, ANKRD11, FBXL5, TATDN1, HUWE1, PHAX, TMEM205, AP3S1, CAPRIN1, SNX16, PAQR3, SMIM29, RPS6, PEX3, NCAPG, GTF2H4, DNAH6, MITF, PCMT1,
SMC2, SCNM1, CDC42, SSNA1, CHMP4B, TFB2M, ZFP1, KLHL24, CKLF, PHF12, CLPP, NCBP2AS2, CFL2, WDFY1, VEZF1, CENPQ, TMEM222, ZBTB4, PAFAH2, NAF1, LSM14A, SPAG8, PEX5, KIF1B, BRMS1,
SSR3, SEC62, PPME1, MRPS23, FOXN2, EIF3B, DLST, YKT6, KIZ, LPIN1, TMEM128, FOXO3, IER5, RNF41, SLC6A6, SMARCE1, FBXO42, OSBPL9, CLK3, MZT2A, SNUPN, BAHCC1, RGS9, TOR2A, FNBP1,
SINHCAF, PARK7, BOP1, ELP6, VPS25, NUP54, FAM187A, ZBTB10, RAG1, COA1, FAM43A, ANKS6, CENPN, CRTC2, CYTH2, SNRNP27, DBP, TBP, DGAT2, MRPL12, GAR1, SMNDC1, RSPRY1, TMEM208, RHOT1,
HNRNPK, CCNG2, GARIN5A, FANCA, DOHH, COPRS, MIEN1, TMBIM1, EIF4H, ERLEC1, CCNL1, MYO19, SDR39U1, RPS25, SUGT1, KLHL7, NOLC1, NDUFAF1, FAM229B, KLHL20, GTPBP3, ZNF770, DDX46, COPS2, TYW3,
ZUP1, VDAC2, MZF1, LYRM7, GET4, AKT2, YTHDF2, BICD2, ZNF773, TMEM134, ZNF106, CLASP1, TARS2, TSLIG3B, FAM13A, ISLR2, SMAD7, LAMTOR1, MLLT10, SRSF9, JUP, RSU1, DAPK3, PRMT5, KLHL8,
DTWD2, LMBRD1, COQ9, EXD2, CARD8, EXOSC2, TCF3, MAML2, PARD6B, EIF6, NUFIP1, MTCH1, PFKFB2, TACO1, PARL, VPS52, MRPS15, WASL, OMA1, RPL22, COX11, SH2B2, SLC35B2, TPRG1L, WDR5,
SOX12, RAB11FIP2, UQCRC2, TIMM10B, MRPL1, MCM2, SLC38A6, PSMB7, ZNF182, LARS2, CSK, ZNF585B, RPAP2, MAF1, ZNF529, ITGB1BP1, TSG101, FDFT1, ZNF668, SLU7, MTERF4, ZNF696, MAP1LC3B, KAT8, TAB2,
KPNB1, PDE4A, DAP3, GNA11, OXR1, URB2, ATP5MF-PTCD1, AGA, POLR3B, FUBP3, EED, CBLN3, MAPK1IP1L, MAP3K1, DGAT1, CCNJ, OTUD4, CCDC157, BEND3, MMS22L, MIA2, CIRSR, VPS9D1, EIF1AD, UBE2D2,
CCDC112, MTHFSD, POLDIP3, BARHL1, EIF3F, RCHY1, DCAF6, AP5B1, JMJD4, RPA2, C12orf43, CFAP96, TNS3, TMBIM6, TP53BP1, MKNK2, SDHAF2, TIMM29, TDRD7, ZCCHC14, EMC10, CREBL2, PDHX, PXK, NME6,
DNLZ, CSNK1G1, SRRM1, PDCD6IP, RPL7A, ZNF549, PIGW, ANKRD13A, COPS7B, SNRPE, TOPBP1, NBR1, SEL1L, MRPL54, SOWAHC, TARBP2, RPRD2, GOT1, BNIP3, ZC3H6, RAC1, PDE3A, SEPSECS, SLC26A6, GSR,
FZR1, DNM1, SAYSD1, XPC, KBTBD6, DPH7, PHF3, C9orf78, RNF166, TRIM11, UBN2, PURB, CNOT6, EMC1, LUC7L2, RIC8B, CDC37L1, AUH, C2orf81, POM121C, TRAPPC13, RCE1, TMCO1, NUS1, CSRNP2,
MCOLN1, BOD1L1, LRP3, UBIAD1, ARL6IP6, BCL9, SCYL1, BRPF1, KIF21A, ZER1, EME2, JOSD2, SUMO1, LAMTOR5, NKTR, GLB1L, PRELID2, ETV5, IGHMBP2, RNF38, EIF3H, AIRIM, TRA2A, WDR62, DEPTOR,
SNAP23, DAXX, MXD1, SOD2, NUDT13, MAP2K2, DYNC1I2, TAPT1, TAF7, RAB3A, ZNF346, SLC25A44, ADAM22, NCSTN, DRAP1, NFKBIZ, DDX41, LYSMD1, DCUN1D2, FAM13B, ZNF185, DMAC2, MRPL9, COX7C, BLOC1S1,
PRKCI, PAFAH1B3, EIF3E, AFF1, SMPD2, TUBB4B, ADPRM, DCTN2, NCOA7, SHARPIN, TMEM232, STX16-NPEPL1, MRPS34, ZFAT, SEC23IP, PMPCB, GLYCTK, RPS27L, PCMTD1, USP47, ZNF202, HMGB2, MAGIX, GTF3C5, NELFB,
GTF2I, ACOX3, GPSM1, TBC1D23, TTBK1, CAAP1, ZNF398, MB21D2, CDKL4, COX5A, RAF1, AKIRIN2, DOT1L, ZSWIM6, TRABD, ZFYVE1, PHIP, GPR158, RUNX1, NFKB2, LRRC36, GTF3C2, BLCAP, SH3GL1, PDCD6,
RAD51, PTOV1, RPS13, ZNF805, IPO4, PNKD, NSA2, RPS27, DDX19A, TPK1, LMNB2, RPS11, NPM1, MGME1, NUP133, GGA3, TRMT5, GCC2, RPS26, MARCHF5, SIRT1, PURG, CCDC186, BSCL2, ERI1,
ING1, LYPD6B, MRPS26, STAM, COA5, SETD4, RNF6, DHDDS, USF2, LRRC56, DDX54, METTL25B, INTS15, SMIM26, CDK5, TMEM256, FRAT2, TATDN3, YY1AP1, SH3BGRL, MAFK, CCDC88A, ASB3, C19orf44, KLHL12,
EIF5, DRG2, SLC25A11, MTCH2, EDRF1, RALA, RPL31, LIAS, ZSCAN25, FAM174C, RUBCN, RPN1, SLC39A6, HARS1, NHP2, HNRNPUL1, ACAT1, EXOG, CHURC1-FNTB, CSTF1, DDX50, CD24, FBXO31, PRR11, RPS15A,
SASS6, TXNRD2, TOR1A, DHX40, PSMC4, DIP2B, PPP2R5C, BRSK2, RAB3D, PCLAF, ZSWIM8, TRIP4, TCF12, MAP2K4, IFT56, CTSH, IPO9, NAA20, PABPC1, EP400, TAF9, PDIA3, RPL35, SLC66A3, ATP5F1A,
PSMB10, FKBP3, INTS5, WDR11, MARCHF7, PRR3, TPBG, TMEM18, RUSF1, VRK2, RAB3IL1, DNASE1, C2CD3, ARL5B, SLC4A1AP, SYNCRIP, RINT1, POFUT1, SNX1, RANBP1, SLC44A1, TFIP11, ERICH1, RASSF6, GPALPP1,
LRRC28, FEM1C, EFHD1, ELK4, MAP3K14, PNPLA6, LAS1L, SLC4A2, SLC9D1, RLF, PPM1A, SMG8, C9orf85, SET, EXTL3, RBM22, MBTPS2, ZMYND8, E2F4, BCAT2, LEMD3, SSBP4, RMND1, DLG4, COX10,
CASD1, RMND5B, ZBTB35, DCAF13, FBXL9P, PSMD14, RPL4, RRM1, LEMD1, CFAP298, RAD17, SDE2, TUT7, PLEKHM3, FBXO43, RAD21, INTS4, USP10, GFM1, NUP42, ENDOV, HSPBP1, PLA2G12A, ATG14, IQCC,
WDR75, DISP3, AAMP, CIZ1, FHIP1B, MRRF, NHS, EHBP1, GGH, CSTB, GARS1, PWP1, SH2B1, RBFOX2, ZNF177, SPAG16, HTRA2, PPP1R10, VPS29, ZFC3H1, SEC24C, SPSB2, DYNLL2, ZCCHC4, H2BC12,
TRAF7, ZNF646, PGAM5, POFUT2, EMSY, FAF2, ULK2, TAFA2, KIAA1328, GRM2, CFLAR, STARD9, SMIM12, ZFP91-CNTF, ATP13A1, STAU1, IFT20, PKM, GDF15, GOLGA1, ALG10, RND3, MAPK8, GGPS1, EXOSC7,
RPS18, NHLRC2, GPR19, ZNF577, AURKAIP1, C9orf72, WDR53, RPL12, ZNF579, BUB1B, INAFM1, H2AC12, TRIP11, MEF2A, DHX8, MRPL43, ERN1, SOCS5, TNFAIP1, C5orf24, FTL, SCIN, OSGEPL1, GRB7, SLC30A5,
CA11, DNAJC16, METTL4, SLC39A7, NOXO1, LAPTM4A, NCOR2, KLC1, DGKD, PIGV, OGT, NPIPB2, AKAP10, SRSF2, UROS, TOP2A, PTK2B, ZNF829, DNAJC11, UBE2L3, SNAPC2, WWOX, SNX29, UQCC1, GAREM2,
MCAT, SCAF1, COPA, EXOSC5, NDST2, FRA10AC1, EEF2K, CHD6, PELI2, SERTAD3, CUL2, HAT1, PPIH, WAPL, MAGOH, ABHD11, TMEM160, PIGG, MAT2A, RIMOC1, KMT2B, RHBDD3, ADPRS, TIMM22, TOB1,
STK17A, MOB3A, UBR4, FBXL18, LSR, RAPGEF1, ZBED6, NGRN, NDUFA6, RPS23, TAF1, LRP6, ZCWPW2, ATXN7, KDM4D, RPP38, SSBP1, CCNC, ICE1, EME1, ZCCHC2, RCOR3, SMG7, CHPF, TACC3,
SMPD3, PTDSS2, RSAD1, PRDX4, NUCKS1, RAPGEF2, ARL5A, PSMD6, CDC20, ZFPL1, SNW1, SSR2, RPP40, AP4E1, NAA25, FAM161B, TSC2, SLC39A13, ZMYM3, SLC25A46, TIGD1, SMAD4, MEMO1, ABHD16A, TRAPPC2,
CDIPT, COA3, NFAT5, PPIB, CDK5RAP2, ZSCAN9, ITM2C, MASTL, CZIB, PSMB1, DET1, WDR82, GHITM, C9orf43, OSBPL11, XRN1, NFE2L2, DERPC, RARS2, MTTP, TTC4, CARMIL1, HEXIM1, SUPV3L1, IRF2,
CPSF2, ARHGEF7, PAX6, MYG1, CDKL3, PSMA7, REEP5, HAUS4, CLTC, CENPP, DYNLT2, CNOT4, CCNI, CPEB3, ZNF581, ADNP, UBE2E3, BCLAF1, HPS4, EP300, COPS8, RPN2, MTX3, LGI4, ARIH1,
ORC3, KAT6B, MARK3, BCAS2, HECA, CRLF3, RXRB, YTHDF1, PCSK7, POLA1, TADA3, MKLN1, RAB3C, ANK3, STK11, C17orf75, RPS2, COQ4, GRIA2, DNAJB12, BCKDK, CUL5, POLR3D, ANKRD50, MMRN2,
BPTF, COQ6, COMMD1, HSBP1, RMDN3, ZKSCAN1, YARS2, ARHGAP19, AP2M1, ZC3H10, SSBP2, UBR5, NKAPD1, KAZALD1, PCNX4, DNMT1, PUM1, SBNO1, MFAP3, ZBTB22, FKBPL, AQR, COX19, UQCC6, FIBP,
ABTB1, RPL10A, TEPSIN, SKP2, FANCD2, UQCC4, AGR3, ZNF580, TZMP1, CBLL1, IER3, RPP14, ATXN2, ERGIC2, PROX1, TPR, SCRIB, ZBTB7A, ELL, DRAM1, TIPIN, PDAP1, RANBP6, EFNB3, FAM193A,
ATF6, AGO1, MBD5, CYB5D2, ZNF276, RAB3GAP1, UPF1, SGTB, OPA1, WDR83OS, STX10, DERL2, FBXW7, HDHD2, DAB1, MDN1, POLR2J3, IGF1R, CNBD2, ATP13A4, ADAR, FIZ1, SBDS, PDXDC1, ZNF830,
STMN3, WDPCP, PTRHD1, RPL30, MED27, CFAP45, ASXL2, FEM1A, PPAN, CLNS1A, FOXRED1, RAB32, FDXR, YWHAE, SETX, KLHDC4, RGP1, R3HDM1, MRPS28, COX7A2, NOP53, BMS1, CCZ1, NEMF, ADRM1,
TMTC3, ABCB10, TACC1, CARINH, NLE1, RPS15, RBSN, SZRD1, CPSF1, HSF2BP, PMP22, STK4, SOCS2, GGA2, SECISBP2, KLC2, SELENOW, RPS12, PIP4P2, NUP93, NTAN1, UMPS, SMG6, TNFRSF10C, EXO1,
TMSB4X, ATP5MK, WDR31, ELP2, ZC3H18, STXBP2, ZNF266, TEX264, ABT1, NOP9, TIGD2, DNTTIP2, PSMD5, LRRC49, ISYNA1, WDR70, CREM, UMAD1, PFKFB3, ARID5B, ZNF333, IK, AAGAB, NME2, ZNF57,
CCDC28A, ZBED5, VPS72, DCLRE1A, VAMP1, TRDMT1, NRAS, RRP1B, ESS2, AP2B1, SLC30A6, SKI, MTX1, MLF2, TIMM8B, SLC7A11, MYL12B, ZNF219, UCHL5, MXI1, PSMA6, TIGD4, CSDE1, NSFL1C, YBX3,
NUP85, URM1, NDC80, CNN3, PSME3, UBE2J2, NSD3, FAM120B, TNRC18, RAB11A, COX7B, CBY1, PTBP3, CYREN, STX16, ZNF778, ERLIN2, PRELID3A, MATR3, MAK16, ATP5MJ, UBQLN2, HMGCL, SUN3, TK2,
TMEM9B, PPIP5K2, RMND5A, ACSF3, PTMA, ECHDC3, CHUK, DNAJC7, PTAR1, NEDD8, FASTKD4, PIK3C2A, THAP10, TRUB2, TBC1D22A, SPG7, CHURC1, ALKBH5, FMR1, UBE2N, SEC16A, CENPW, HINT1, ZNF224, BOD1,
ANKRD13C-DT, DDX1, BRF1, CRYZ, LRRC41, DNTTIP1, HSPB6, POLR2G, SSR1, ALDOA, SPATA4, NFX1, ATR, NOC4L, APIP, PJVK, ACTN4, RIF1, BCCIP, CLCC1, RBM15B, UBE2F, GON7, BIN3, BCAR3,
TOMM22, CECR2, KHNYN, CFAP70, RBM47, CDC123, MFSD11, TIMM21, AKAP11, RIPK2, CUL7, FAM227B, C1orf74, HRAS, NOM1, TMEM39A, SEPTIN7, THAP12, HYCC2, SNAPC5, DNAJB11, HOOK2, ZDHHC3, CREB3, SLC9A1,
SKA3, XPO7, GUCD1, C1orf52, NRF1, PSMG3, ACTB, TMEM260, SCAP, MTR, DESI2, MANBAL, CUEDC1, PGS1, EXOSC6, PIGZ, PLXDC1, ADAM17, VAMP2, NDUFAF8, RPL13, RGS5, MTG1, ATP6V0A2, NDRG1,
MRPL4, ANKMY2, TTC28, CCDC86, AAMDC, NDUFB9, MRPL44, NACA, MDH2, GIPC1, SERP1, PHLDB2, AP3B1, C1orf53, C19orf48P, ZNF256, CTDP1, RAD51AP1, RNF185, CSAD, BTAF1, PMM2, CCND1, ERGIC3, RBM33,
KEAP1, LIPT1, TXNDC9, CFAP221, ARHGEF1, ZBTB40, PRKCSH, RAB18, PSEN2, PDZK1IP1, TIFA, KLLN, ACTG1, SRF, LRATD2, ARFIP1, RPL13A, RNF114, MRTO4, BZW2, LRRC1, SF3A2, TOX4, CCDC83, ANKRD12,
GNL1, THEM6, CCT7, ADAP2, FNDC3B, PLEKHA1, MTOR, C10orf143, RNF141, ZKSCAN8, CNIH1, DCAKD, BRCA1, MAP3K11, PIF1, GLUL, TRMT13, HS1BP3, CNEP1R1, PAXX, TJAP1, RSPH3, DPH1, CFAP57, TSGA10,
ERG28, SUV39H2, ZNF302, RNH1, KPNA3, CEP250, RPL10, DTD1, SALL2, PNPLA4, CIAO2B, GVQW3, CASZ1, C19orf53, HMG20B, NR6A1, SYNRG, CCDC71, CBX8, SF3B6, TMEM242, SF3B5, TUBB2A, DDX55, TRAP1,
GORASP1, TSFM, ACACA, ANKRD40, SKIC8, C8orf44, TIGD5, RNF216, POFUT3, AP5M1, NUP43, YJU2B, ID2, CDON, CALR3, CWC25, PHF20L1, OXLD1, HTR5A, YIPF3, USPL1, GRPEL2, ERCC3, SCRN3, CDKN2AIP,
EIF2B1, GNAI3, ADAMTSL5, STOML2, NFYB, ASNS, SERINC1, DDX51, IQCH, MRPL3, NR1H3, BECN1, GBA2, ZNF784, NDUFB3, TNFRSF18, STKLD1, MARS1, BCL2, MGST3, RPL9, PSIP1, ELMO2, MRPS18B, PGGT1B,
APBB2, DUT, WDR24, SIK2, OSBP2, CSNK2B, SOS1, CRADD, SELENOK, ADSS1, ASB8, SLC33A1, RTTN, SEC31A, RPTOR, PARP8, ATF1, SLC35D1, DHRS1, GCLM, TFPT, KAT5, CENPH, AUP1, RRN3,
TMEM209, ITGA7, COLEC11, MROH8, RPL34, MRPL46, RPS14, NBPF11, CCNB3, TRIR, RCC1L, GGNBP2, PABPC4, POLG, RPL29, RASAL2, AGO3, TCF4, SNRPB, LETMD1, AAAS, GPAM, ZNF609, POGLUT1, EPS15,
NCOR1, PPP1R3E, STIM1, CACYBP, INTS6, RECQL5, AXIN1, RASIP1, OVCA2, YJU2, NUTM1, CROT, ATG16L2, RNASE4, ELF2, ZNF23, GPBP1L1, HIF1A, WBP2, TOR1AIP1, UBAP2, OGFOD3, EXOC5, ITGB1, ANAPC10,
MRPL27, CERT1, SNX24, EIF2D, ARRDC3, EIF4A3, TSNARE1, GBA1, NAA15, RICTOR, FAM114A1, PPP2R5B, XPO6, PTGES2, RAB2B, ITFG1, CCDC77, NUDCD3, HDAC4, DNAJB1, TENT2, RAB9A, ZNF765, SMAD6, FMNL3,
SARAF, MPC2, RTEL1, MYRF, ABHD13, DRC3, C8orf33, SIRT5, WTIP, ROBO3, ZNF444, COPS4, EEF1AKMT4-ECE2, LIN52, VPS51, ZKSCAN4, BTRC, PARN, ACTR3, THBS3, EHMT1, CRK, WDR25, KLHL18, SYNJ2,
DDB2, ZNF337, ACTR6, VPS50, MIS12, ARHGAP27, MED12L, ATE1, KIFC2, SPMIP4, CHFR, DPM1, SCAMP5, FOXJ3, PLEKHG2, HOXA1, ATXN7L3B, U2AF1L4, TSC1, CIRBP, PTPN6, MOB4, ZNF420, CDK5RAP1, RPF2,
MAN2C1, MCM4, CENPT, MADCAM1, SIPA1L3, NUDT16, TXK, KXD1, FBXO46, SLC35F5, NOP16, GPR137, PPP5D1P, RERE, OTUD7B, ABL1, BLOC1S6, ZNF839, YAP1, METTL17, RO60, VASN, PTGES3, RALBP1, COG8,
GALE, ABCE1, DXO, CUL4B, KLC4, CEP350, TTLL5, AADAT, TSPAN4, UBE2V1, CHD8, TRMT44, IMPACT, MICOS10-NBL1, TIMMDC1, ATPSCKMT, DR1, AHCY, AK6, DNAJC14, LDAH, SGPL1, INKA2, RCC1, MRPS14,
TSN, POLR2K, NDUFC1, SPNS1, LRRC59, MRPL57, PXMP2, COMMD9, ATM, CELF1, AREL1, WDR36, NAP1L4, CCPG1, ADPGK, PPP1R13L, EIF1B, MRPL2, CNOT8, OTUD5, EIF4G2, EPB41L4B, TTC32, TBL1X, BAG6,
GINS1, GNB1, COIL, ATF7IP, SUPT7L, PFKM, AOPEP, BLOC1S5, COX18, TEAD2, PEX12, CIAPIN1, HNRNPD, H1-0, RPA3, MREG, RANBP10, PNMT, SLC71A2, WIZ, METTL5, OCEL1, SECISBP2L, DLC1, HPCAL1,
FAM227A, BTG3, ZNF425, CEP128, GABPA, RUSC2, PRPF40A, PICALM, ZNF649, RIPK1, SIRAL2, CHCHD3, E4F1, GTF2H2C, AGK, RPL19, CALM3, TSNAX-DISC1, H2BC18, TXNDC17, ZNHIT2, SDHB, SPACA5, NFXL1, ANP32B,
DDX5, FASTKD5, ARID1A, SCAF11, BNIP3L, MRPS12, COX16, CFAP68, TXNL1, LTBP4, PNN, HERC1, ARF3, SLX9, NUTF2, FCHSD2, FBXL14, SRPRA, DUSP6, PRKAB2, SUPT4H1, SOCS1, RBM39, TNFAIP3, KDM4B,
ABCB9, EMG1, TBC1D31, DMWD, CCDC30, NDUFS3, SFR1, EIF5B, AKT1S1, SF3B4, GDPD5, LZIC, RMI1, FOXK2, TYW5, PNISR, ZFP36L1, ENY2, IFT38, GOSR1, EPRS1, DLEU1, DNAJC25, NPLOC4, NFYA,
NECTIN3, SLC71A3P, CCHCR1, UFC1, C6orf47, GPATCH2, RNFT2, MED18, HNRNPA0, KCTD19, CWC15, TNIP1, EMD, CMTR2, GNPTG, CAPN10, CUTC, COPB1, DHRS13, TEX10, RPLP2, TTLL11, CKLF-CMTM1, PPFIA3, GPKOW,
TEDC1, YIPF2, ZSWIM9, MED15, PIGL, MRS2, ALDH6A1, DDX27, SLC25A4, MRPS21, NMUR1, SREK1, NME7, ICMT, MKRN1, PRDM10, OAZ3, HARBI1, RNPC3, XTBD1, MCM7, TCP11L2, HACL1, MRPL18, C1D,
EXOSC9, KLHDC8B, CCDC97, TRMT2A, HEXIM2, PSENEN, TIA1, ZC3H11A, DYNC2H1, MCL1, SIL1, KCTD5, DCAF16, TMEM41B, TMEM59, CORO1C, PPCDC, UHRF2, SLC25A51, MBOAT7, HIKESHI, SEC22B, SAR1A, FBXO17, GMPPA,
EBAG9, DMAP1, DUSP19, DELE1, EAPP, GINS4, IFT57, CCT6B, HDAC1, LRP10, RPL27, ATXN2L, VPS37D, ZNF221, CDC25C, ZNF384, PCBP2, RRP15, VARS1, CHMP1B, PMM1, TLK2, ZNF821, AARS2, XAB2,
IRF2BPL, RBBP8, DUS2, EFHC1, DHX37, FAM3C, WHR1, PPIL6, ERCC5, MYL5, ETFBKMT, TRAPPC2B, AASDH, HIVEP1, THAP9, MYSM1, PLK4, EFHB, FAM219A, LRP12, PIH1D2, PRRT1, RBBP5, XXYLT1, RUSC1,
WDFY2, ING3, CENPO, ACO2, MLLT1, LAMTOR2, RAB22A, RAI14, RNF214, RAD1, CLP1, RANGAP1, KDM3A, ZEB1, MRTFB, NVL, ZNF223, PCTP, SLC35B1, DIS3, PDK4, NUBP1, CAP1, INTS1, DDX18,
WBP2NL, MKRN2, RAB5A, ASH2L, PSMD3, TMEM70, FXR2, ARFIP2, ATG12, HIRA, SCO1, ZNF408, BRIX1, ASNSD1, ARL1, PPP1R21, MAX, CASP3, PATL1, HAUS6, BMPR1A, DNMT3B, DAB2IP, ACTR3B, ZYG11B,
MST1, POMZP3, RBM7, MAOA, PRDX1, EHD1, PDIA6, FRS2, ATAD3B, DIS3L, ZNF721, PUM2, RPL6, NDOR1, NPEPL1, CEP44, PRXL2B, HSPA4, AAR2, UBE3C, MORN1, MED22, CDCA3, ZFAND2A, CFAP298-TCP10L
